Organism: Xenopus tropicalis
Source: Gene Ontology annotations
Aspect: molecular function
Evidence codes: IBA biological aspect of ancestor; IEA electronic annotation; ISS sequence or structural similarity

Genes annotated directly (3):
- apex1 (APEX nuclease (multifunctional DNA repair enzyme) 1): enables, IBA
- XB5765667 (uncharacterized XB5765667): enables, IBA
- apex2 (apurinic/apyrimidinic endodeoxyribonuclease 2): enables, IBA

Genes annotated directly: enables, IEA; IBA (5):
aplf, neil1, neil2, nthl1, neil3

Shown not to apply (1):
- hmces (5-hydroxymethylcytosine binding, ES cell specific): enables, ISS

Further genes annotated to more specific terms (4):
- alkbh1 (alkB homolog 1, histone H2A dioxygenase)
- ogg1 (8-oxoguanine DNA glycosylase)
- polb (polymerase (DNA directed), beta)
- rps3 (ribosomal protein S3)

GO term: DNA-(apurinic or apyrimidinic site) endonuclease activity
Catalysis of the cleavage of the C-O-P bond in the AP site created when DNA glycosylase removes a damaged base, involved in the DNA base excision repair pathway (BER).
Identifier: GO:0003906
Synonyms: abasic deoxyendoribonuclease activity; AP deoxyendoribonuclease activity; apurinic deoxyendoribonuclease activity; apurinic/apyrimidinic endodeoxyribonuclease activity; apyrimidinic deoxyendoribonuclease activity; deoxyribonuclease (apurinic or apyrimidinic) activity
Parent terms: is a DNA endonuclease activity
Child terms with annotated genes: class I DNA-(apurinic or apyrimidinic site) endonuclease activity (8)
